# ZNF700 (zinc finger protein 700)

Organism: Homo sapiens
Source: ChIP-Atlas target genes
Method: ChIP-seq peaks within 5 kb of the transcription start site, averaged over public experiments; at most 1,000 genes are listed

Genes ranked by mean peak score (105):
LRRC61, ACTR3C, WDR74, ZNF595, CNOT11, AIG1, FUT3, DNAJB4, ZNF426, MTRNR2L1, FRG2C, DUX4, PSEN1, SIRT4, AGPAT1, YBX1, ERMN, ZNF114, TMEM107, LRRC8D, RNF38, MRAP2, FOXO1, FRG2, NNT,
FZD5, IAH1, CYB5A, PTPN6, OPLAH, C12orf57, RIPK2, POLDIP3, CFLAR, EGR1, AQP8, BBLN, SACK1A, ARL8B, SYNGR3, GSTA4, PAFAH2, SPATA9, RHOBTB3, NUP214, LOC102724652, CRYAA, GDF15, DDAH2, ZBTB34,
TTI2, H2BC5, H1-4, SCAMP3, RCC1, SEPTIN5, GP1BB, CDK19, AMD1, PPP6R3, MTIF2, SPRY4, NOD1, TSPOAP1, SMYD3, GTPBP6, SPMAP2, FTL, PISD, NDUFV1, CNOT4, TXNIP, H4C8, ZNF367, LZTR1,
CUL7, TMEM164, NDUFAB1, SNAPC5, DGCR8, CLK3, ZAP70, H4C3, H1-6, ATG9B, ABCB8, MRPL40, HIRA, UBE2B, CDKL3, TUBA1B, SCIMP, H3-3B, ABCB10, POLD1, VDAC2, PGLYRP4, OPRL1, LKAAEAR1, HBE1,
H1-2, MSH4, RPS11, ZNF74, H4C5
